Disease: retinitis pigmentosa 96
Species: Caenorhabditis elegans
Database: Alliance of Genome Resources disease annotations
Description: A retinitis pigmentosa characterized by difficulty with night vision and progressive visual field constriction beginning as early as the third decade of life, but most patients retain good visual acuity into the seventh decade that has material basis in heterozygous mutation in the SAG gene on chromosome 2q37.
Identifier: DOID:0061104
Synonyms: autosomal dominant retinitis pigmentosa 96; RP96
Parent terms: is a autosomal dominant disease; is a retinitis pigmentosa
Evidence codes: IEA electronic annotation

Associated genes (1):
- arr-1 (Beta-arrestin arr-1): implicated via orthology, IEA based on SAG (Hsa)
